Alouatta belzebul: curated Gene Ontology annotations
Source: UniProt-GOA
Evidence codes: ISS sequence or structural similarity

glycoprotein biosynthetic process (biological process, GO:0009101)
- FUT1 (Galactoside alpha-(1,2)-fucosyltransferase 1): involved in, ISS

olfactory bulb development (biological process, GO:0021772)
- FUT1: involved in, ISS

positive regulation of cell-matrix adhesion (biological process, GO:0001954)
- FUT1: involved in, ISS

positive regulation of endothelial cell migration (biological process, GO:0010595)
- FUT1: involved in, ISS

positive regulation of endothelial cell-matrix adhesion (biological process, GO:1904906)
- FUT1: involved in, ISS

positive regulation of sprouting angiogenesis (biological process, GO:1903672)
- FUT1: involved in, ISS

alpha-(1,2)-fucosyltransferase activity (molecular function, GO:0031127)
- FUT1: enables, ISS
